Structure: pharynx (part 1 of 4)
Species: Caenorhabditis elegans
Database: Alliance of Genome Resources curated wild-type expression
Description: the feeding organ, a neuro-muscular pump in the head of the animal, used to ingest food, bacteria suspended in liquid, filter them out, grind them up and transport posteriorly into the instestine.
Identifier: WBbt:0003681
Parent terms: is a organ; part of digestive tract; part of alimentary system
Child terms with annotated genes: pharyngeal nervous system (349); pharyngeal cell (895); pharyngeal segment (382); pharyngeal lumen (3)
Further genes annotated only to more specific terms: 639

Genes expressed here (1461):
- aagr-3 (Glucosidase II subunit alpha): (Nematoda Life Stage, in situ reporter) PMID:15338614
- aak-2: (Nematoda Life Stage, in situ reporter) PMID:15338614; (Nematoda Life Stage, in situ reporter) PMID:18408008; 3 more
- aakb-1: (Nematoda Life Stage, in situ reporter) PMID:15338614
- aat-1: (Nematoda Life Stage, in situ reporter) PMID:15338614; (adult Ce, in situ reporter) PMID:32675325
- abce-1: (Nematoda Life Stage, in situ reporter) PMID:15351708; (Nematoda Life Stage, in situ reporter) PMID:15338614
- abcf-1: (Nematoda Life Stage, in situ reporter) PMID:15338614
- abcf-2: (Nematoda Life Stage, in situ reporter) PMID:15338614
- abch-1: (Nematoda Life Stage, in situ reporter) PMID:15338614
- abf-1: (Nematoda Life Stage, in situ reporter) PMID:11772394
- abl-1: (Nematoda Life Stage, RNA in situ) PMID:15273685
- abt-4: (Nematoda Life Stage, in situ reporter) PMID:15338614
- abts-1: (Nematoda Life Stage, in situ reporter) PMID:15814591
- abu-1: (Nematoda Life Stage, in situ reporter) PMID:12186849
- acbp-3: (Nematoda Life Stage, in situ reporter) PMID:21539519
- acbp-5: (adult Ce, in situ reporter) PMID:21539519
- acdh-3: (Nematoda Life Stage, in situ reporter) PMID:15338614
- acdh-7 (Medium-chain specific acyl-CoA dehydrogenase, mitochondrial): (Nematoda Life Stage, in situ reporter) PMID:15338614
- acl-14: (Nematoda Life Stage, in situ reporter) PMID:15338614
- acl-2: (Nematoda Life Stage, in situ reporter) PMID:15338614
- acl-4: (Nematoda Life Stage, in situ reporter) PMID:15338614
- acl-8: (Nematoda Life Stage, in situ reporter) PMID:15338614
- acox-1.6: (Nematoda Life Stage, in situ reporter) PMID:15338614
- acs-13: (Nematoda Life Stage, in situ reporter) PMID:15338614
- acs-19: (Nematoda Life Stage, in situ reporter) PMID:26430702
- acs-2: (Nematoda Life Stage, in situ reporter) PMID:15719061
- acs-20: (Nematoda Life Stage, in situ reporter) PMID:15338614
- acs-22: (Nematoda Life Stage, in situ reporter) PMID:20111596
- acs-4: (adult Ce, in situ reporter) PMID:26121959; (larva Ce, in situ reporter) PMID:26121959
- act-3: (Nematoda Life Stage, in situ reporter) PMID:31951195; (Nematoda Life Stage, in situ reporter) PMID:15338614
- act-4: (larva Ce, in situ reporter) PMID:22901814
- adah-1: (Nematoda Life Stage, in situ reporter) PMID:15338614
- adbp-1: (Nematoda Life Stage, in situ reporter) PMID:18780728
- add-1: (Nematoda Life Stage, in situ reporter) PMID:15338614
- adh-1: (adult Ce, expression assay) PMID:36805847
- adk-1: (Nematoda Life Stage, in situ reporter) PMID:15338614
- adm-4 (Disintegrin and metalloproteinase domain-containing protein 17 homolog): (Nematoda Life Stage, in situ reporter) PMID:15338614; (Nematoda Life Stage, in situ reporter) PMID:35294233
- adss-1: (Nematoda Life Stage, in situ reporter) PMID:15338614
- aex-2: (Nematoda Life Stage, RNA in situ) PMID:7581456
- agr-1: (Nematoda Life Stage, immunohistochemistry) PMID:17710131
- ags-3: (Nematoda Life Stage, in situ reporter) PMID:15338614
- aha-1: (L4 larva Ce, in situ reporter) PMID:22901814; (Nematoda Life Stage, in situ reporter) PMID:11427734
- ahcy-1: (Nematoda Life Stage, in situ reporter) PMID:15338614
- aip-1: (Nematoda Life Stage, in situ reporter) PMID:26828939
- ajm-1: (Nematoda Life Stage, in situ reporter) PMID:25009149
- akt-1: (all stages Ce, in situ reporter) PMID:31907982
- akt-2: (Nematoda Life Stage, in situ reporter) PMID:31907982; (Nematoda Life Stage, RNA in situ) PMID:16854972
- alg-1: (Nematoda Life Stage, in situ reporter) PMID:15338614; (Nematoda Life Stage, in situ reporter) PMID:19627982; 2 more
- alg-2: (Nematoda Life Stage, expression assay) PMID:36790166
- algn-5: (Nematoda Life Stage, in situ reporter) PMID:15338614
- alh-1: (Nematoda Life Stage, in situ reporter) PMID:15338614
- alp-1: (Nematoda Life Stage, immunohistochemistry) PMID:19261811
- alr-1 (Homeobox ARX homolog alr-1): (Nematoda Life Stage, in situ reporter) PMID:21177963
- aly-2: (adult Ce, in situ reporter) PMID:22901814; (L2 larva Ce, in situ reporter) PMID:22901814; 3 more
- aman-2 (Alpha-mannosidase): (Nematoda Life Stage, in situ reporter) PMID:16864579
- ampd-1: (Nematoda Life Stage, in situ reporter) PMID:15338614
- amph-1: (Nematoda Life Stage, in situ reporter) PMID:19915558
- anmt-1: (Nematoda Life Stage, in situ reporter) PMID:15338614; (Nematoda Life Stage, in situ reporter) PMID:21611156
- anmt-2 (Nicotinamide N-methyltransferase): (Nematoda Life Stage, in situ reporter) PMID:11997343
- anp-1: (Nematoda Life Stage, in situ reporter) PMID:15338614
- ant-1.1: (Nematoda Life Stage, in situ reporter) PMID:18498090
- ant-1.2: (Nematoda Life Stage, in situ reporter) PMID:18498090
- apa-2: (Nematoda Life Stage, in situ reporter) PMID:16049479
- apb-1: (Nematoda Life Stage, in situ reporter) PMID:15338614
- apl-1: (Nematoda Life Stage, in situ reporter) PMID:18262516
- apm-1 (MHD domain-containing protein): (Nematoda Life Stage, in situ reporter) PMID:20980383; (Nematoda Life Stage, in situ reporter) PMID:15338614
- apm-3: (Nematoda Life Stage, in situ reporter) PMID:15995364
- appg-1: (Nematoda Life Stage, in situ reporter) PMID:15338614
- apr-1: (Nematoda Life Stage, expression assay) PMID:29348144
- apx-1: (Nematoda Life Stage, in situ reporter) PMID:19564624
- apy-1: (Nematoda Life Stage, in situ reporter) PMID:17244357; (Nematoda Life Stage, in situ reporter) PMID:18216284
- aqp-1: (Nematoda Life Stage, in situ reporter) PMID:17229810
- arf-1: (Nematoda Life Stage, in situ reporter) PMID:17712020; (Nematoda Life Stage, in situ reporter) PMID:15338614
- ari-1.1: (Nematoda Life Stage, in situ reporter) PMID:15338614
- arl-8: (Nematoda Life Stage, in situ reporter) PMID:15338614; (Nematoda Life Stage, in situ reporter) PMID:20484575
- arr-1: (Nematoda Life Stage, in situ reporter) PMID:15338614
- arx-4: (Nematoda Life Stage, in situ reporter) PMID:15338614
- asd-1: (Nematoda Life Stage, in situ reporter) PMID:17923701; (Nematoda Life Stage, in situ reporter) PMID:15338614
- asna-1: (Nematoda Life Stage, in situ reporter) PMID:15338614
- asp-18: (Nematoda Life Stage, in situ reporter) PMID:15338614; (Nematoda Life Stage, in situ reporter) PMID:23312285
- asp-6: (adult Ce, in situ reporter) PMID:17081123
- asps-1 (TUG ubiquitin-like domain-containing protein): (Nematoda Life Stage, in situ reporter) PMID:11997343
- atg-18: (Nematoda Life Stage, in situ reporter) PMID:15338614
- atg-2: (Nematoda Life Stage, in situ reporter) PMID:15338614
- atg-3 (Ubiquitin-like-conjugating enzyme ATG3): (Nematoda Life Stage, in situ reporter) PMID:15338614
- atgl-1: (Nematoda Life Stage, in situ reporter) PMID:15338614
- atn-1: (Nematoda Life Stage, in situ reporter) PMID:15338614; (adult hermaphrodite Ce, in situ reporter) PMID:22901814
- atp-1: (Nematoda Life Stage, in situ reporter) PMID:15338614
- atp-2: (Nematoda Life Stage, in situ reporter) PMID:15338614
- atp-3: (Nematoda Life Stage, in situ reporter) PMID:15338614
- attf-4: (adult Ce, in situ reporter) PMID:22901814; (Nematoda Life Stage, in situ reporter) PMID:23586691
- attf-6: (Nematoda Life Stage, in situ reporter) PMID:17244357
- atx-3: (Nematoda Life Stage, in situ reporter) PMID:15338614
- atz-1: (Nematoda Life Stage, in situ reporter) PMID:15338614
- avr-15: (Nematoda Life Stage, in situ reporter) PMID:11823633
- B0272.3: (Nematoda Life Stage, in situ reporter) PMID:15338614
- B0511.6: (Nematoda Life Stage, in situ reporter) PMID:15338614
- bath-15 (BTB and MATH domain-containing protein 15;BTB domain-containing protein): (Nematoda Life Stage, in situ reporter) PMID:15338614
- bath-38: (Nematoda Life Stage, in situ reporter) PMID:11997343
- bath-44: (Nematoda Life Stage, in situ reporter) PMID:11997343
- bcat-1: (Nematoda Life Stage, in situ reporter) PMID:21611156; (Nematoda Life Stage, in situ reporter) PMID:15338614
- bcl-11: (Nematoda Life Stage, in situ reporter) PMID:23586691
- bec-1: (Nematoda Life Stage, in situ reporter) PMID:15338614; (Nematoda Life Stage, in situ reporter) PMID:12958363
- bet-1: (Nematoda Life Stage, in situ reporter) PMID:15338614
- bir-1: (Nematoda Life Stage, in situ reporter) PMID:12084813
- blos-2: (Nematoda Life Stage, in situ reporter) PMID:15338614
- bltp-3B: (Nematoda Life Stage, in situ reporter) PMID:15338614
- btbd-10: (Nematoda Life Stage, in situ reporter) PMID:15338614
- bus-4: (Nematoda Life Stage, in situ reporter) PMID:20980242
- C01G10.7: (Nematoda Life Stage, in situ reporter) PMID:15338614
- C03A3.2: (Nematoda Life Stage, in situ reporter) PMID:15338614
- C04F5.8: (Nematoda Life Stage, in situ reporter) PMID:11997343
- C05C10.3: (Nematoda Life Stage, in situ reporter) PMID:15338614
- C07H6.2: (Nematoda Life Stage, in situ reporter) PMID:15338614
- C08B6.8: (Nematoda Life Stage, in situ reporter) PMID:15338614
- C08G9.2: (Nematoda Life Stage, in situ reporter) PMID:17244357
- C09E7.8: (Nematoda Life Stage, in situ reporter) PMID:15338614
- C09E9.1: (Nematoda Life Stage, in situ reporter) PMID:15338614
- C10G8.8: (Nematoda Life Stage, in situ reporter) PMID:15338614
- C13F10.7: (Nematoda Life Stage, in situ reporter) PMID:15338614
- C16C10.1: (Nematoda Life Stage, in situ reporter) PMID:15338614
- C16C10.4: (Nematoda Life Stage, in situ reporter) PMID:15338614
- C17H11.6: (Nematoda Life Stage, in situ reporter) PMID:15338614
- C18F10.7: (Nematoda Life Stage, in situ reporter) PMID:15338614
- C23H4.6: (Nematoda Life Stage, in situ reporter) PMID:15338614
- C27D8.4: (Nematoda Life Stage, in situ reporter) PMID:17244357
- C27F2.10: (Nematoda Life Stage, in situ reporter) PMID:15338614
- C29F7.2: (Nematoda Life Stage, in situ reporter) PMID:20929438
- C29F7.3: (Nematoda Life Stage, in situ reporter) PMID:19645718
- C30F12.2: (Nematoda Life Stage, in situ reporter) PMID:15338614
- C32F10.8: (Nematoda Life Stage, in situ reporter) PMID:15338614
- C33A12.3: (Nematoda Life Stage, in situ reporter) PMID:15338614
- C33E10.10: (Nematoda Life Stage, in situ reporter) PMID:17244357
- C37C3.2: (Nematoda Life Stage, in situ reporter) PMID:15338614
- C38H2.2: (Nematoda Life Stage, in situ reporter) PMID:15338614
- C50D2.2: (Nematoda Life Stage, in situ reporter) PMID:15338614
- C54D10.10: (Nematoda Life Stage, in situ reporter) PMID:15338614
- C56G2.4: (Nematoda Life Stage, in situ reporter) PMID:15338614
- cacn-1: (Nematoda Life Stage, in situ reporter) PMID:20188721
- cah-2 (Putative carbonic anhydrase-like protein 2): (Nematoda Life Stage, in situ reporter) PMID:22245567
- cah-3: (Nematoda Life Stage, in situ reporter) PMID:22245567
- cah-4: (Nematoda Life Stage, in situ reporter) PMID:22245567
- cah-5: (Nematoda Life Stage, in situ reporter) PMID:22245567
- calu-1: (Nematoda Life Stage, in situ reporter) PMID:15338614; (Nematoda Life Stage, in situ reporter) PMID:21611156; 1 more
- calu-2: (Nematoda Life Stage, in situ reporter) PMID:18284693
- cam-1: (Nematoda Life Stage, in situ reporter) PMID:10476968; (Nematoda Life Stage, expression assay) PMID:29348144
- cap-1: (Nematoda Life Stage, expression assay) PMID:36897576; (Nematoda Life Stage, in situ reporter) PMID:15338614
- cap-2: (Nematoda Life Stage, in situ reporter) PMID:15338614
- cas-1: (Nematoda Life Stage, immunohistochemistry) PMID:22623720
- cash-1: (Nematoda Life Stage, in situ reporter) PMID:15338614
- catp-8: (Nematoda Life Stage, expression assay) PMID:34197450
- cav-1: (larva Ce, in situ reporter) PMID:29945933
- cav-2: (Nematoda Life Stage, in situ reporter) PMID:15338614
- cbp-1: (Nematoda Life Stage, in situ reporter) PMID:15338614; (Nematoda Life Stage, in situ reporter) PMID:31419472
- cbpl-1: (Nematoda Life Stage, in situ reporter) PMID:21611156; (Nematoda Life Stage, in situ reporter) PMID:15338614
- ccb-1: (Nematoda Life Stage, in situ reporter) PMID:15338614
- ccch-1: (Nematoda Life Stage, in situ reporter) PMID:15338614; (Nematoda Life Stage, in situ reporter) PMID:21611156
- ccdc-47: (Nematoda Life Stage, in situ reporter) PMID:15338614
- ccm-3: (Nematoda Life Stage, in situ reporter) PMID:17244357
- ccr-4: (Nematoda Life Stage, in situ reporter) PMID:15338614; (Nematoda Life Stage, in situ reporter) PMID:16458514
- cct-1: (Nematoda Life Stage, in situ reporter) PMID:15338614
- cct-2: (Nematoda Life Stage, in situ reporter) PMID:15338614
- cct-4: (Nematoda Life Stage, in situ reporter) PMID:15338614; (Nematoda Life Stage, in situ reporter) PMID:36607310
- cct-7: (Nematoda Life Stage, in situ reporter) PMID:15338614
- cdc-25.2: (Nematoda Life Stage, in situ reporter) PMID:15338614; (Nematoda Life Stage, in situ reporter) PMID:27923661
- cdc-73: (Nematoda Life Stage, in situ reporter) PMID:15338614
- cdd-1: (Nematoda Life Stage, in situ reporter) PMID:12071843
- cdgs-1: (Nematoda Life Stage, in situ reporter) PMID:15338614
- cdh-4: (Nematoda Life Stage, in situ reporter) PMID:15338614
- cdkr-3: (Nematoda Life Stage, in situ reporter) PMID:17244357
- cdr-2: (Nematoda Life Stage, in situ reporter) PMID:15338614
- cdr-4: (Nematoda Life Stage, in situ reporter) PMID:18177893
- cdr-6: (Nematoda Life Stage, in situ reporter) PMID:15338614
- cebp-1: (Nematoda Life Stage, in situ reporter) PMID:17244357; (Nematoda Life Stage, in situ reporter) PMID:27927209
- cec-1: (adult Ce, in situ reporter) PMID:22901814; (L1 larva Ce, in situ reporter) PMID:22901814
- ced-10: (Nematoda Life Stage, in situ reporter) PMID:11714673
- ceh-16: (Nematoda Life Stage, in situ reporter) PMID:16458514
- ceh-2 (Homeobox protein ceh-2): (Nematoda Life Stage, in situ reporter) PMID:17244357; (Nematoda Life Stage, immunohistochemistry) PMID:12810585
- ceh-22: (Nematoda Life Stage, in situ reporter) PMID:11823633; (Nematoda Life Stage, in situ reporter) PMID:11783006; 3 more
- ceh-31: (Nematoda Life Stage, in situ reporter) PMID:17244357
- ceh-34: (Nematoda Life Stage, in situ reporter) PMID:20713707
- ceh-38: (Nematoda Life Stage, in situ reporter) PMID:9661672; (Nematoda Life Stage, in situ reporter) PMID:17244357
- ceh-45: (Nematoda Life Stage, in situ reporter) PMID:17244357
- ceh-82: (L1 larva Ce, in situ reporter) PMID:22901814
- ceh-88: (Nematoda Life Stage, in situ reporter) PMID:17244357
- cel-1: (Nematoda Life Stage, in situ reporter) PMID:15338614
- cep-1: (Nematoda Life Stage, in situ reporter) PMID:11557844
- cest-17: (Nematoda Life Stage, in situ reporter) PMID:15492775
- cex-2: (Nematoda Life Stage, in situ reporter) PMID:15338614
- cey-1: (Nematoda Life Stage, in situ reporter) PMID:21611156
- cey-2 (CSD domain-containing protein): (Nematoda Life Stage, in situ reporter) PMID:17244357
- cfim-1: (Nematoda Life Stage, in situ reporter) PMID:15338614
- cfim-2: (Nematoda Life Stage, in situ reporter) PMID:15338614
- cfz-2: (Nematoda Life Stage, in situ reporter) PMID:16109397
- cgt-3: (Nematoda Life Stage, in situ reporter) PMID:15338614; (Nematoda Life Stage, in situ reporter) PMID:17174523
- chd-3: (Nematoda Life Stage, in situ reporter) PMID:21060680
- chin-1: (Nematoda Life Stage, in situ reporter) PMID:15338614
- chn-1: (Nematoda Life Stage, in situ reporter) PMID:15135044
- chs-2: (Nematoda Life Stage, in situ reporter) PMID:16098962
- chtb-2: (Nematoda Life Stage, in situ reporter) PMID:15338614
- chup-1: (Nematoda Life Stage, in situ reporter) PMID:22479487; (Nematoda Life Stage, in situ reporter) PMID:15338614
- cids-1: (Nematoda Life Stage, in situ reporter) PMID:15338614
- cit-1.2: (Nematoda Life Stage, in situ reporter) PMID:15338614
- cki-1: (Nematoda Life Stage, in situ reporter) PMID:12885569
- clc-1: (Nematoda Life Stage, immunohistochemistry) PMID:12814550
- cle-1: (Nematoda Life Stage, immunohistochemistry) PMID:11257122; (Nematoda Life Stage, in situ reporter) PMID:11257122
- clec-159: (Nematoda Life Stage, in situ reporter) PMID:15338614
- clec-52: (Nematoda Life Stage, in situ reporter) PMID:15338614
- clh-5: (Nematoda Life Stage, in situ reporter) PMID:15338614
- clh-6 (Chloride channel protein): (Nematoda Life Stage, in situ reporter) PMID:15338614
- clic-1: (Nematoda Life Stage, in situ reporter) PMID:15338614
- clip-1: (Nematoda Life Stage, in situ reporter) PMID:21740898
- cln-3.1: (Nematoda Life Stage, in situ reporter) PMID:16435200
- clp-1: (Nematoda Life Stage, in situ reporter) PMID:15338614
- clp-9: (Nematoda Life Stage, in situ reporter) PMID:15338614
- cls-1: (Nematoda Life Stage, in situ reporter) PMID:15338614
- cnep-1: (Nematoda Life Stage, in situ reporter) PMID:15338614
- cnnm-1: (Nematoda Life Stage, in situ reporter) PMID:27564576
- cnnm-3 (Metal transporter cnnm-3): (Nematoda Life Stage, in situ reporter) PMID:27564576
- cnt-2: (Nematoda Life Stage, in situ reporter) PMID:15338614
- cogc-3: (Nematoda Life Stage, immunohistochemistry) PMID:16354716
- copa-1 (Coatomer subunit alpha): (Nematoda Life Stage, in situ reporter) PMID:15338614
- copb-1: (Nematoda Life Stage, in situ reporter) PMID:15338614
- copd-1: (Nematoda Life Stage, in situ reporter) PMID:15338614
- cox-6A: (Nematoda Life Stage, in situ reporter) PMID:15338614
- cox-6C: (larva Ce, in situ reporter) PMID:20226563; (adult Ce, in situ reporter) PMID:20226563; 1 more
- cpb-3: (Nematoda Life Stage, in situ reporter) PMID:15338614
- cpd-1: (Nematoda Life Stage, in situ reporter) PMID:15338614
- cpl-1: (Nematoda Life Stage, in situ reporter) PMID:15338614; (Nematoda Life Stage, immunohistochemistry) PMID:11707440
- cpna-2: (Nematoda Life Stage, in situ reporter) PMID:15338614
- cpr-3: (Nematoda Life Stage, in situ reporter) PMID:15338614
- cpsf-2: (Nematoda Life Stage, in situ reporter) PMID:15338614
- cpt-1: (Nematoda Life Stage, in situ reporter) PMID:15338614
- cpz-1: (Nematoda Life Stage, in situ reporter) PMID:14630920; (Nematoda Life Stage, in situ reporter) PMID:11685900
- crh-2: (Nematoda Life Stage, in situ reporter) PMID:15338614
- crim-1: (Nematoda Life Stage, in situ reporter) PMID:15338614; (Nematoda Life Stage, in situ reporter) PMID:17869238
- crld-1: (Nematoda Life Stage, expression assay) PMID:30407909
- crml-1: (Nematoda Life Stage, in situ reporter) PMID:21611156
- crp-1: (Nematoda Life Stage, in situ reporter) PMID:15659649
- crt-1: (Nematoda Life Stage, in situ reporter) PMID:11580896; (Nematoda Life Stage, RNA in situ) PMID:11553721; 1 more
- csn-2: (Nematoda Life Stage, in situ reporter) PMID:15338614
- csn-5: (Nematoda Life Stage, in situ reporter) PMID:15338614
- csnk-1: (Nematoda Life Stage, in situ reporter) PMID:37099597
- ctnb-1 (Beta-catenin-like protein 1 N-terminal domain-containing protein): (Nematoda Life Stage, in situ reporter) PMID:17244357
- cts-1: (Nematoda Life Stage, in situ reporter) PMID:15338614
- ctsa-1.1: (Nematoda Life Stage, in situ reporter) PMID:15338614
- cua-1: (Nematoda Life Stage, in situ reporter) PMID:27881675
- cubn-1: (Nematoda Life Stage, in situ reporter) PMID:15338614
- cul-3: (Nematoda Life Stage, in situ reporter) PMID:15338614
- cul-6 (Cullin-6): (Nematoda Life Stage, in situ reporter) PMID:29103937; (Nematoda Life Stage, in situ reporter) PMID:32193347
- cup-5: (Nematoda Life Stage, in situ reporter) PMID:15338614
- cwc-15: (Nematoda Life Stage, in situ reporter) PMID:21611156; (Nematoda Life Stage, in situ reporter) PMID:15338614
- cwn-2: (Nematoda Life Stage, in situ reporter) PMID:22022276; (2-fold embryo Ce, in situ reporter) PMID:29962933; 3 more
- cyc-2.1: (Nematoda Life Stage, in situ reporter) PMID:23804750
- cye-1: (Nematoda Life Stage, in situ reporter) PMID:15338614
- cyk-3: (Nematoda Life Stage, immunohistochemistry) PMID:11683918
- cyk-4: (Nematoda Life Stage, in situ reporter) PMID:15338614
- cyn-4: (Nematoda Life Stage, in situ reporter) PMID:15151984
- cyn-5: (Nematoda Life Stage, in situ reporter) PMID:15338614
- cyn-8: (Nematoda Life Stage, in situ reporter) PMID:10340496
- cyp-13A8: (Nematoda Life Stage, in situ reporter) PMID:32103012
- cyp-29A2: (Nematoda Life Stage, in situ reporter) PMID:15338614
- cyp-33E2: (Nematoda Life Stage, in situ reporter) PMID:21309752
- cyp-37A1: (Nematoda Life Stage, in situ reporter) PMID:15338614
- cysl-2: (Nematoda Life Stage, in situ reporter) PMID:32269224
- D2096.11: (Nematoda Life Stage, in situ reporter) PMID:15338614
- D2096.6: (Nematoda Life Stage, in situ reporter) PMID:23595631; (Nematoda Life Stage, in situ reporter) PMID:11823633
- daf-16: (Nematoda Life Stage, in situ reporter) PMID:11747821; (Nematoda Life Stage, in situ reporter) PMID:17244357
- daf-19: (Nematoda Life Stage, in situ reporter) PMID:17244357
- daf-28: (Nematoda Life Stage, in situ reporter) PMID:27926939; (Nematoda Life Stage, in situ reporter) PMID:23539137
- daf-3 (Smad protein daf-3): (Nematoda Life Stage, in situ reporter) PMID:9334330
- daf-31 (N-alpha-acetyltransferase daf-31): (Nematoda Life Stage, in situ reporter) PMID:25330189; (Nematoda Life Stage, in situ reporter) PMID:15338614
- daf-4: (Nematoda Life Stage, in situ reporter) PMID:9334330; (Nematoda Life Stage, in situ reporter) PMID:10887089; 1 more
- daf-41: (Nematoda Life Stage, in situ reporter) PMID:21611156; (Nematoda Life Stage, in situ reporter) PMID:25830239; 1 more
- daf-7: (3-fold embryo Ce, in situ reporter) PMID:27926939
- daf-9: (Nematoda Life Stage, in situ reporter) PMID:18854588
- dao-5: (Nematoda Life Stage, in situ reporter) PMID:15338614
- dcap-1: (Nematoda Life Stage, in situ reporter) PMID:15338614
- dcp-66: (Nematoda Life Stage, in situ reporter) PMID:15338614
- dct-1: (Nematoda Life Stage, in situ reporter) PMID:25896323
- dct-6: (Nematoda Life Stage, in situ reporter) PMID:15338614
- ddl-1: (Nematoda Life Stage, in situ reporter) PMID:22265419
- ddr-1: (Nematoda Life Stage, in situ reporter) PMID:23147028
- ddx-17: (Nematoda Life Stage, in situ reporter) PMID:15338614
- dex-1: (larva Ce, in situ reporter) PMID:30409789; (embryo Ce, in situ reporter) PMID:30409789
- dgk-4: (Nematoda Life Stage, in situ reporter) PMID:15338614
- dhc-1: (Nematoda Life Stage, in situ reporter) PMID:15338614
- dhhc-10: (Nematoda Life Stage, in situ reporter) PMID:17244357
- dhhc-4: (Nematoda Life Stage, in situ reporter) PMID:15338614
- dhp-1: (Nematoda Life Stage, in situ reporter) PMID:11167013
- dhs-19: (Nematoda Life Stage, in situ reporter) PMID:15338614
- did-2: (Nematoda Life Stage, in situ reporter) PMID:15338614; (Nematoda Life Stage, in situ reporter) PMID:16049479
- die-1: (Nematoda Life Stage, immunohistochemistry) PMID:11456452
- din-1 (Daf-12-interacting protein 1): (Nematoda Life Stage, in situ reporter) PMID:11997343; (Nematoda Life Stage, in situ reporter) PMID:15314028
- dis-3: (Nematoda Life Stage, in situ reporter) PMID:15338614
- div-1: (L1 larva Ce, in situ reporter) PMID:29775245; (Nematoda Life Stage, in situ reporter) PMID:15338614; 1 more
- djr-1.2: (Nematoda Life Stage, in situ reporter) PMID:15338614
- dkf-2: (Nematoda Life Stage, in situ reporter) PMID:15338614
- dlat-1: (Nematoda Life Stage, in situ reporter) PMID:21533078; (Nematoda Life Stage, in situ reporter) PMID:15338614
- dlc-1 (Dynein light chain 1, cytoplasmic): (Nematoda Life Stage, in situ reporter) PMID:21695221; (Nematoda Life Stage, in situ reporter) PMID:15338614
- dlc-5: (Nematoda Life Stage, in situ reporter) PMID:21695221
- dlg-1: (Nematoda Life Stage, immunohistochemistry) PMID:11161560
- dli-1: (Nematoda Life Stage, in situ reporter) PMID:21695221
- dlk-1: (Nematoda Life Stage, in situ reporter) PMID:15707898
- dmd-6: (Nematoda Life Stage, in situ reporter) PMID:23586691
- dmd-7: (Nematoda Life Stage, in situ reporter) PMID:17244357
- dnc-2: (Nematoda Life Stage, in situ reporter) PMID:15338614; (Nematoda Life Stage, in situ reporter) PMID:21611156
- dnj-10: (Nematoda Life Stage, in situ reporter) PMID:15338614
- dnj-11: (Nematoda Life Stage, in situ reporter) PMID:15338614
- dnj-12: (Nematoda Life Stage, in situ reporter) PMID:15338614
- dnj-25: (Nematoda Life Stage, in situ reporter) PMID:15338614
- dnj-27: (Nematoda Life Stage, in situ reporter) PMID:15338614; (Nematoda Life Stage, in situ reporter) PMID:23641861
- dnj-7: (Nematoda Life Stage, in situ reporter) PMID:15338614
- dnj-9: (Nematoda Life Stage, in situ reporter) PMID:15338614
- dnpp-1: (Nematoda Life Stage, in situ reporter) PMID:23427264
- dog-1: (Nematoda Life Stage, in situ reporter) PMID:15338614
- dpf-6: (Nematoda Life Stage, in situ reporter) PMID:15338614
- dpl-1: (L1 larva Ce, in situ reporter) PMID:22901814; (L4 larva Ce, in situ reporter) PMID:22901814
- dpy-11: (Nematoda Life Stage, in situ reporter) PMID:15338614
- dpy-18: (Nematoda Life Stage, in situ reporter) PMID:10880476
- dpy-2: (Nematoda Life Stage, in situ reporter) PMID:16458514
- dpy-22: (Nematoda Life Stage, in situ reporter) PMID:11997343
- dpy-26: (adult Ce, in situ reporter) PMID:22901814
- drag-1: (Nematoda Life Stage, in situ reporter) PMID:15338614; (Nematoda Life Stage, in situ reporter) PMID:20534671
- dre-1: (Nematoda Life Stage, in situ reporter) PMID:15338614
- dsh-1: (Nematoda Life Stage, in situ reporter) PMID:15338614
- dve-1: (Nematoda Life Stage, in situ reporter) PMID:17244357; (Nematoda Life Stage, in situ reporter) PMID:15338614; 1 more
- dyn-1: (Nematoda Life Stage, in situ reporter) PMID:16740477; (Nematoda Life Stage, in situ reporter) PMID:15338614
- dys-1: (Nematoda Life Stage, in situ reporter) PMID:15338614
- E02D9.1: (Nematoda Life Stage, in situ reporter) PMID:15338614
- eaf-1: (Nematoda Life Stage, in situ reporter) PMID:21880729
- eak-7: (Nematoda Life Stage, in situ reporter) PMID:20620993
- eat-17: (Nematoda Life Stage, in situ reporter) PMID:15338614
- eat-20: (Nematoda Life Stage, RNA in situ) PMID:10655217; (Nematoda Life Stage, in situ reporter) PMID:10655217; 1 more
- eat-4: (Nematoda Life Stage, in situ reporter) PMID:9870947
- eat-5 (Innexin eat-5): (Nematoda Life Stage, in situ reporter) PMID:8707836; (Nematoda Life Stage, in situ reporter) PMID:12064609
- eat-6: (Nematoda Life Stage, in situ reporter) PMID:20442779; (Nematoda Life Stage, in situ reporter) PMID:18599311
- ech-5: (Nematoda Life Stage, in situ reporter) PMID:15338614
- eef-1A.1: (Nematoda Life Stage, in situ reporter) PMID:26430702; (Nematoda Life Stage, in situ reporter) PMID:15338614
- eel-1 (HECT-type E3 ubiquitin transferase): (Nematoda Life Stage, in situ reporter) PMID:28445732; (Nematoda Life Stage, in situ reporter) PMID:16049479
- eff-1: (Nematoda Life Stage, in situ reporter) PMID:11879640
- efhd-1: (Nematoda Life Stage, in situ reporter) PMID:15338614
- egg-6: (Nematoda Life Stage, in situ reporter) PMID:22138642
- egl-19: (Nematoda Life Stage, in situ reporter) PMID:15338614
- egl-27: (L4 larva Ce, in situ reporter) PMID:22901814; (Nematoda Life Stage, in situ reporter) PMID:21177963
- egl-3: (Nematoda Life Stage, RNA in situ) PMID:7954663
- egl-44: (Nematoda Life Stage, in situ reporter) PMID:30291162; (Nematoda Life Stage, in situ reporter) PMID:23586691
- egli-1: (Nematoda Life Stage, in situ reporter) PMID:15338614
- egrh-1: (Nematoda Life Stage, immunohistochemistry) PMID:20736289
- ehbp-1: (Nematoda Life Stage, in situ reporter) PMID:20573983
- eif-1: (Nematoda Life Stage, in situ reporter) PMID:20855569; (Nematoda Life Stage, in situ reporter) PMID:15338614
- eif-1.A: (Nematoda Life Stage, in situ reporter) PMID:15338614
- eif-2Bepsilon: (Nematoda Life Stage, in situ reporter) PMID:15338614
- eif-2gamma: (Nematoda Life Stage, in situ reporter) PMID:15338614
- eif-3.B: (Nematoda Life Stage, in situ reporter) PMID:15338614
- eif-3.D: (Nematoda Life Stage, in situ reporter) PMID:7581455
- eif-3.E: (Nematoda Life Stage, in situ reporter) PMID:15338614
- eif-3.H: (Nematoda Life Stage, in situ reporter) PMID:15338614
- eif-3.L: (Nematoda Life Stage, in situ reporter) PMID:15338614
- eif-6: (Nematoda Life Stage, in situ reporter) PMID:15338614
- elc-1: (Nematoda Life Stage, in situ reporter) PMID:26361075
- elf-1: (Nematoda Life Stage, in situ reporter) PMID:17244357
- ell-1: (Nematoda Life Stage, in situ reporter) PMID:21880729
- elo-1: (Nematoda Life Stage, in situ reporter) PMID:15338614
- elo-3: (Nematoda Life Stage, in situ reporter) PMID:15338614
- elpc-1: (Nematoda Life Stage, in situ reporter) PMID:19593383
- elpc-2: (Nematoda Life Stage, in situ reporter) PMID:31213517
- elpc-3: (Nematoda Life Stage, in situ reporter) PMID:19593383
- emb-5: (Nematoda Life Stage, in situ reporter) PMID:15338614
- emb-8: (Nematoda Life Stage, in situ reporter) PMID:28760992
